# ferredoxin-NADP+ reductase activity

Organism: Sus scrofa
Source: Gene Ontology annotations
Aspect: molecular function
Evidence codes: IBA biological aspect of ancestor; IEA electronic annotation

Catalysis of the reaction: 2 reduced [2Fe-2S]-[ferredoxin] + NADP+ + H+ = 2 oxidized [2Fe-2S]-[ferredoxin] + NADPH.

Genes annotated directly (1):
- FDXR (ferredoxin reductase): enables, IBA; IEA

Identifier: GO:0004324
Synonyms: ferredoxin-NADP reductase activity
Parent terms: is a ferredoxin-[NAD(P)H] reductase activity
